Organism: Schizosaccharomyces pombe
Source: Gene Ontology annotations
Aspect: cellular component
Evidence codes: IBA biological aspect of ancestor; IDA direct assay

Genes annotated directly (2):
- ddb1 (protein Ddb1): part of, IDA PMID:18794354
- ckn1 (DNA repair ERCC8 family protein ckn1): part of, IDA PMID:18794354; IBA

GO term: Ddb1-Ckn1 complex
A heterodimeric nucleotide-excision repair complex that is involved in transcription-coupled repair. The subunits are known as Ddb1 and Ckn1 in S. pombe; Ddb1 contains a motif called the DDB-box that interacts with adaptor proteins for DDB1/cullin 4 ubiquitin ligases.
Identifier: GO:0070912
Parent terms: is a nucleotide-excision repair complex
